# PMC12198892-pi-2025-0101-Supplementary-Material.pdf-6-BAZ2B_BAZ2B

Organism: Homo sapiens
Source: Harmonizome dataset Rummagene Transcription Factor Associations 2026
Set type: transcription factor
Association: gene-transcription factor associations from automated text-mining of biomedical literature
Measurement: association by text-mining

Genes (49):
- BCL11A (BCL11 transcription factor A)
- BCAS2 (BCAS2 pre-mRNA processing factor)
- BRD2 (bromodomain containing 2)
- BEST1 (bestrophin 1)
- BID (BH3 interacting domain death agonist)
- BMP10 (bone morphogenetic protein 10)
- BRD3 (bromodomain containing 3)
- BEX3 (brain expressed X-linked 3)
- BRD1 (bromodomain containing 1)
- BET1 (Bet1 golgi vesicular membrane trafficking protein)
- BIN1 (bridging integrator 1)
- BSCL2 (BSCL2 lipid droplet biogenesis associated, seipin)
- BFAR (bifunctional apoptosis regulator)
- BECN1 (beclin 1)
- BRSK1 (BR serine/threonine kinase 1)
- BCL2 (BCL2 apoptosis regulator)
- BCAN (brevican)
- BRPF1 (bromodomain and PHD finger containing 1)
- BHMT2 (betaine--homocysteine S-methyltransferase 2)
- BCAP29 (B cell receptor associated protein 29)
- BECN2 (beclin 2)
- BEX1 (brain expressed X-linked 1)
- BNIP3L (BCL2 interacting protein 3 like)
- BMP2K (BMP2 inducible kinase)
- BRSK2 (BR serine/threonine kinase 2)
- BCL6 (BCL6 transcription repressor)
- BNIP3 (BCL2 interacting protein 3)
- BTG3 (BTG anti-proliferation factor 3)
- BMPR1A (bone morphogenetic protein receptor type 1A)
- BCAM (basal cell adhesion molecule (Lutheran blood group))
- BRS3 (bombesin receptor subtype 3)
- BRD4 (bromodomain containing 4)
- BRINP1 (BMP/retinoic acid inducible neural specific 1)
- BLZF1 (basic leucine zipper nuclear factor 1)
- BSG (basigin (Ok blood group))
- BSN (bassoon presynaptic cytomatrix protein)
- BGN (biglycan)
- BCL11B (BCL11 transcription factor B)
- BGLAP (bone gamma-carboxyglutamate protein)
- BIRC2 (baculoviral IAP repeat containing 2)
- BCAT2 (branched chain amino acid transaminase 2)
- BRAP (BRCA1 associated protein)
- BRCA1 (BRCA1 DNA repair associated)
- BIN3 (bridging integrator 3)
- BTG2 (BTG anti-proliferation factor 2)
- BCL7B (BAF chromatin remodeling complex subunit BCL7B)
- BHLHE40 (basic helix-loop-helix family member e40)
- BRAF (B-Raf proto-oncogene, serine/threonine kinase)
- BBLN (bublin coiled coil protein)

Study: PMC12198892
